# NOP56

Organism: Saccharomyces cerevisiae
Source: YeastEnrichr library PPI Hubs BioGRID 2018
Set type: interaction partners of the named gene

Genes (111):
UTP9, NOC4, ENP1, UBP10, CKA1, LSM1, RLP7, CRM1, RPA135, ORC1, BRE5, NOP1, SAT4, HCA4, PEX29, UTP7, CBC2, TAH1, KRI1, RPN11, PAP2, NOP15, OAF1, NOP58, RPA34,
RAD50, NOP56, ESF2, SSA1, URN1, RPF2, ULP2, PRP43, URB1, SAM50, DHH1, RPB3, HSP82, ASC1, RBP95, DSN1, HSP104, UTP10, KAP95, RTC1, SMN2, ERV25, RRP5, BCK1, MAK21,
VAM6, EFG1, MRD1, MLP2, SMT3, RRP15, MPP6, NOP2, HTA2, UTP18, MAK11, NSR1, PHO4, DBP3, TOM1, RSA1, CSE4, MMS22, SPB4, PAT1, PEX30, VID30, UBP15, CEP70, CIC1,
NDJ1, JJJ2, RRP9, GIS2, KRR1, SRP1, NAT1, IMD3, AIM4, LRP1, RAD4, TOP2, BUD21, SNR17B, PDP3, NOP9, NAF1, SNU13, BNR1, OTU1, SNR128, BMH1, PWP2, BMH2, SRP40,
YTA7, PRP4, NOP4, NOP8, CBF5, SBP1, ARB1, SUP35, UBP3, BUL2, PUF3
